Organism: Rattus norvegicus
Source: Alliance of Genome Resources disease annotations
Evidence codes: IEA electronic annotation

Associated genes (4):
- Bap1 (BRCA1 associated deubiquitinase 1): implicated via orthology, IEA based on BAP1 (Hsa)
- Pbrm1 (polybromo 1): implicated via orthology, IEA based on PBRM1 (Hsa)
- Rac1 (Rac family small GTPase 1): marker via orthology, IEA based on RAC1 (Hsa)
- Slc7a5 (solute carrier family 7 member 5): marker via orthology, IEA based on SLC7A5 (Hsa)

Disease: extrahepatic bile duct adenocarcinoma
An extrahepatic bile duct carcinoma that derives from epithelial cells of glandular origin.
Identifier: DOID:3495
Synonyms: adenocarcinoma of extrahepatic bile duct; extrahepatic cholangiocarcinoma; extrahepatic cholangiocarcinomas
Parent terms: is a extrahepatic bile duct carcinoma; is a bile duct adenocarcinoma
